early exit cell cycle
Caenorhabditis elegans, WormBase phenotype annotations

Cells leave the M phase (mitosis and cytokinesis) at an earlier time than sister or other control cells.

Identifier: WBPhenotype:0000169
Parent terms: is a cell cycle progression variant

Genes whose perturbation gives this phenotype (1):
- ama-1 (DNA-directed RNA polymerase II subunit RPB1): (RNAi) WBPaper00003382
